Organism: Mus musculus
Source: CellMarker 2.0
Tissue: Embryo
Condition: normal

Marker genes (5):
- Myl2 (myosin, light polypeptide 2, regulatory, cardiac, slow): experiment (PMID 26651608)
- Tnnt2 (troponin T2, cardiac): experiment (PMID 26651608)
- Actn2 (actinin alpha 2): experiment (PMID 26651608)
- Myh7 (myosin, heavy polypeptide 7, cardiac muscle, beta): experiment (PMID 26651608)
- Myh6 (myosin, heavy polypeptide 6, cardiac muscle, alpha): experiment (PMID 26651608)

Cell type: Ventricular cardiomyocyte, Embryo
Cell Ontology: CL:0002495
Papers: Non-genetic Purification of Ventricular Cardiomyocytes from Differentiating Embryonic Stem Cells through Molecular Beacons Targeting IRX-4. Stem cell reports 2015 (PMID 26651608)
